Organism: Homo sapiens
Source: Harmonizome dataset TISSUES Experimental Tissue Protein Expression Evidence Scores
Set type: tissue
Association: protein-tissue associations by integrating evidence from experimental studies
Measurement: association by data aggregation

Genes (10):
- RPL37A (ribosomal protein L37a)
- TMSB4XP8 (TMSB4X pseudogene 8)
- VIM (vimentin)
- RPS18 (ribosomal protein S18)
- RPL41 (ribosomal protein L41)
- UBC (ubiquitin C)
- APOD (apolipoprotein D)
- S100A10 (S100 calcium binding protein A10)
- TMSB4X (thymosin beta 4 X-linked)
- TPT1 (tumor protein, translationally-controlled 1)

Gene list: cervical ganglion
Any of three sympathetic ganglia on each side of the neck. (BRENDA Tissue and Enzyme Source Ontology, BTO_0000113)
